positive regulation of osteoblast differentiation
Sus scrofa, Gene Ontology annotations

Any process that activates or increases the frequency, rate or extent of osteoblast differentiation.

Identifier: GO:0045669
Synonyms: up regulation of osteoblast differentiation; up-regulation of osteoblast differentiation; upregulation of osteoblast differentiation
Parent terms: is a positive regulation of cell differentiation; is a regulation of osteoblast differentiation
Regulates: positively regulates osteoblast differentiation
Aspect: biological process
Evidence codes: IBA biological aspect of ancestor; IEA electronic annotation; ISS sequence or structural similarity

Genes annotated directly (7):
- MEF2C (myocyte enhancer factor 2C): involved in, ISS
- ATRAID (all-trans retinoic acid induced differentiation factor): involved in, IBA; IEA
- SOX11 (SRY-box transcription factor 11): involved in, ISS; IEA
- LTF (lactotransferrin): involved in, ISS
- OXTR (oxytocin receptor): involved in, IEA; ISS
- I3L7W9: involved in, IBA
- GDF10 (growth differentiation factor 10): involved in, IBA

Genes annotated directly: involved in, IEA (28):
SMAD5, LRP5, DDR2, ACVR2A, FBN2, CCN4, CTNNBIP1, IL6ST, BMPR1B, SCUBE3, DNAI3, PRMT3, SUCO, BMP6, FZD1, NELL1, FERMT2, CNR2, LRP3, FBXO5, BMP7, RUNX2, TP63, ZHX3, CCN1,
YAP1, WWTR1, WNT3
